cilium disassembly
Canis lupus familiaris, Gene Ontology annotations

A cellular process that results in the breakdown of a cilium.

Identifier: GO:0061523
Synonyms: cilium resorption
Parent terms: is a cilium organization; is a organelle disassembly
Child terms with annotated genes: axonemal microtubule depolymerization (1)
Aspect: biological process
Evidence codes: IEA electronic annotation; ISS sequence or structural similarity

Genes annotated directly (3):
- CCDC66 (coiled-coil domain containing 66): involved in, IEA; ISS
- HDAC6 (histone deacetylase 6): involved in, IEA
- NEDD9 (neural precursor cell expressed, developmentally down-regulated 9): involved in, IEA

Further genes annotated to more specific terms (1):
KIF19
